# negative regulation of inflammatory response to wounding

Organism: Homo sapiens
Source: Harmonizome dataset GO Biological Process Annotations 2023
Set type: biological process
Association: gene-biological process associations from curated gene annotations
Measurement: association by literature curation

Genes (8):
- EXTL3 (exostosin like glycosyltransferase 3)
- GIT1 (GIT ArfGAP 1)
- IL33 (interleukin 33)
- MDK (midkine)
- PTPN6 (protein tyrosine phosphatase non-receptor type 6)
- REG3A (regenerating family member 3 alpha)
- SIGLEC10 (sialic acid binding Ig like lectin 10)
- STAT3 (signal transducer and activator of transcription 3)

Link: http://amigo.geneontology.org/amigo/term/GO_0106015
